# prostaglandin F receptor activity

Organism: Homo sapiens
Source: Gene Ontology annotations
Aspect: molecular function
Evidence codes: IBA biological aspect of ancestor; IDA direct assay; IEA electronic annotation; TAS traceable author statement

Combining with prostaglandin F (PGF (2-alpha)) to initiate a change in cell activity.

Genes annotated directly (2):
- PTGDR2 (prostaglandin D2 receptor 2): enables, IEA
- PTGFR (prostaglandin F receptor): enables, IDA PMID:18587449; TAS PMID:8300593; IEA; IBA

Identifier: GO:0004958
Synonyms: PGF(2-alpha) receptor activity
Parent terms: is a prostaglandin receptor activity
